hsa-miR-668
Homo sapiens, Harmonizome dataset TargetScan Predicted Conserved microRNA Targets

microRNA 668. microRNAs (miRNAs) are short (20-24 nt) non-coding RNAs that are involved in post-transcriptional regulation of gene expression in multicellular organisms by affecting both the stability and translation of mRNAs. miRNAs are transcribed by RNA polymerase II as part of capped and polyadenylated primary transcripts (pri-miRNAs) that can be either protein-coding or non-coding. The primary transcript is cleaved by the Drosha ribonuclease III enzyme to produce an approximately 70-nt stem-loop precursor miRNA (pre-miRNA), which is further cleaved by the cytoplasmic Dicer ribonuclease to generate the mature miRNA and antisense miRNA star (miRNA*) products. The mature miRNA is incorporated into a RNA-induced silencing complex (RISC), which recognizes target mRNAs through imperfect base pairing with the miRNA and most commonly results in translational inhibition or destabilization of the target mRNA. The RefSeq represents the predicted microRNA stem-loop. [provided by RefSeq, Sep 2009] (NCBI Entrez Gene Database, 768214)

Link: http://www.targetscan.org/cgi-bin/targetscan/vert_70/targetscan.cgi?mirg=hsa-miR-668
Set type: microRNA
Association: target gene-microRNA associations predicted using conserved miRNA seed sequences
Measurement: association by computational motif search

Genes (167):
ABHD13, EMSY, ATP6AP2, HOXB4, EMX2, TOX3, FREM2, ID4, MTMR3, SYNGR3, MOSPD1, SLC26A7, KITLG, PBX2, CAMK2G, SKAP2, H3-3B, U2AF2, S100PBP, METTL13, TXK, FGD4, ARMC8, ZBTB5, PPP1R12C,
POU2F2, USP37, LMOD3, RBBP5, TMTC3, MIGA1, MPPED2, PDCD7, ARMC7, NCOA4, CEP85, MMAA, SPPL3, YPEL2, PDGFRB, CTNNB1, ZZEF1, WAPL, GTF2I, EPHA4, SPRED1, DNAJB5, COPS2, BAG1, SEMA3G,
SCN2B, MIER3, RALGAPB, PSMF1, FBXO30, CDH2, PDIA3, NSD2, AK4, SRSF3, BLCAP, HEG1, KLF3, BAGE3, BAGE2, BAGE4, MLEC, GATAD2B, MYH10, BAGE5, BTG1, MTCH2, BTBD18, TEAD1, MINDY2,
ARPP21, BMP8B, ANKRD44, FUT8, ZFTA, HSPA5, SYT11, ZC3H6, NHSL3, ZDHHC21, DIS3, PAX6, PITPNA, NFYA, UBE2Z, RCHY1, FBXO41, TFDP2, EFCAB14, TMEM121B, HNRNPA1, CSNK1D, EPG5, NEGR1, LMOD1,
PPP2R2A, C15orf32, ZBTB34, RBMS1, SLC9A8, PRKAA2, TCF20, UPP2, RASSF3, CANX, YES1, KAT6B, PHKA2, STK40, KPNA4, PRKAR1A, ANO6, RAB8A, MAPK1, TFRC, KBTBD11, PBX1, SHTN1, ZNRF1, PDK2,
TRA2B, SLCO3A1, SH3PXD2A, TPD52, MAPT, NOL4, TRIQK, NMUR1, UGGT1, SMAD5, ME2, UBE2QL1, TLCD2, MED1, EBF1, NRP1, HEYL, ZC3H12B, ELMOD2, NTN1, RALGPS1, SEL1L, SLC35D1, ATG14, XYLT1,
EXOC5, PDK3, ITPKB, RBMS3, NFIB, CUX1, APBB2, SH3TC2, STUM, RAB3IP, HEMK1, IKZF2, GOSR1, CBX5, SOCS7, RC3H1, BMP8A
